# kle-2 (Condensin-2 complex subunit kle-2)

Organism: Caenorhabditis elegans
Source: ChIP-Atlas target genes
Method: ChIP-seq peaks within 1 kb of the transcription start site, averaged over public experiments; at most 1,000 genes are listed

Genes ranked by mean peak score (1000):
C53C11.4, ZK1053.2, unc-82, rps-28, Y41D4B.4, tasp-1, rnf-113, K01G5.10, frm-5.2, C55C3.8, sec-61.G, F32D8.13, F32D8.7, set-21, rpl-7A, vps-39, Y41E3.13, C26H9A.3, ZC262.7, rpl-35, F40E3.3, eelo-2, cdc-48.1, C06A1.6, W02D3.4,
W02D3.13, pck-2, mec-6, Y54B9A.1, rps-20, ekl-4, fbxa-90, efl-1, Y53F4B.9, Y53F4B.11, Y51B9A.5, Y105E8A.14, Y105C5A.1, Y62E10A.3, unc-85, set-25, rpl-3, F39E9.14, tba-2, C47B2.2, Y39B6A.43, fbxl-2, F09E5.8, rpa-2, plrg-1,
trf-2, rps-15A, polh-1, F53A3.7, Y80D4G.2, hyls-1, hpo-9, W09C5.12, F44E7.4, K08D8.6, K08D8.1, vamp-8, mrps-7, Y57G11C.3, rpl-37A, bop-1, Y53F4B.26, Y57G11C.8, abcf-2, T27E9.2, cnk-1, hsp-60, Y22D7AL.10, eef-2, clsp-1,
npp-18, fipr-17, Y48A6B.3, K08F11.1, atx-2, ecps-1, clec-9, set-16, drr-2, mog-4, his-68, his-67, alg-5, prp-19, emb-1, K10D2.5, ska-3, rps-12, tra-3, dld-1, nspg-9, rab-18, par-2, kbp-4, Y87G2A.18,
Y87G2A.1, exos-1, mcrs-1, atp-1, srh-246, iff-2, F54C9.14, Y41E3.1, B0205.9, isy-1, algn-7, Y53F4B.7, rpl-28, mrpl-49, zfyv-19, eif-3.C, sti-1, supr-1, dnj-28, icd-2, R11A5.6, Y18D10A.4, rpl-41.2, rpl-41.1, gnrr-1,
T10E9.8, T10E9.2, rpl-5, col-38, T25D1.3, lin-23, imb-3, vig-1, Y48G10A.2, rps-23, dpm-3, rps-27A, snt-5, rpl-12, lin-54, Y62H9A.7, ears-2, uncp-18, ttc-7, ddp-1, mfsd-13.1, imb-1, ntl-11, rbd-1, T23F6.3,
rpl-18A, Y17G9B.5, sre-47, rfc-4, eef-1A.1, cyc-2.1, F28H1.5, rps-19, hsr-9, eel-1, gpap-1, scpr-1, Y53C12A.6, ntl-2.1, gex-3, F20D12.12, T02E1.2, eef-1G, ctf-4, czw-1, pri-2, W02D9.2, cmtr-1, prp-8, bath-42,
rpl-22, ify-1, K07C5.3, K07C5.13, Y8A9A.2, trap-2, ile-2, rps-27, Y73F8A.14, picd-1, tub-2, Y71G12A.5, zip-11, smg-8, ubc-6, aka-1, cls-2, R107.5, his-65, his-57, his-47, dnj-11, F38A5.2, tag-281, tag-280,
swsn-3, fbxa-75, his-66, his-58, F02C12.3, phb-2, acy-1, wrt-5, pcn-1, cyp-31A2, top-2, npp-3, mrpl-15, jtr-1, Y77E11A.7, tre-1, dad-1, F13H8.2, ppfr-2, D2092.10, F44E5.4, mig-5, cct-1, rpl-35A, farl-11,
pabp-2, marc-3, vps-72, C17E4.11, AH10.2, klp-18, cogc-2, spd-5, npp-6, pash-1, sri-5, rsr-1, rpl-15, K11H12.8, K11H12.1, dnsn-1, C24H12.4, ubr-5, F29D10.1, R04F11.5, R04F11.2, F59A6.11, tbb-1, rib-2, ndk-1,
cert-1, wapl-1, htz-1, usp-4, pola-1, Y47D3A.1, Y73F8A.15, F36A2.7, wee-1.3, Y53C12A.11, emb-5, F16B12.6, B0511.11, his-48, lam-1, W03F8.4, mif-3, F13G3.10, prel-3, ufd-3, C05C10.5, nol-10, pig-1, mrpl-37, lin-38,
rsl-24D1, spcs-3, mcm-2, K12H4.5, K12H4.3, cec-5, nhr-163, cox-6B, nduc-2, Y71H2AM.20, aipl-1, cpsf-1, H05C05.2, his-62, his-61, C53H9.4, rps-16, mut-15, fib-1, wwp-1, lem-4, Y55F3BR.11, vps-22, C27F2.9, R04F11.3,
eif-3.B, lin-9, egl-30, cdt-1, cye-1, cgh-1, C07H6.9, sap-140, vps-32.1, icd-1, C56C10.7, nasp-2, mes-2, rpn-9, T06D8.9, hsp-16.49, hsp-16.11, orc-5, cyb-1, trap-3, sec-61.B, F16G10.9, cox-5A, pqn-21, lin-46,
R186.8, R186.3, F33H2.8, F33H2.3, acs-13, syf-2, K04G7.1, wip-1, larp-1, hsp-16.41, hsp-16.2, W01A11.1, F44E7.5, sas-5, piit-1, clec-104, asb-2, ciao-1, serp-1.1, Y65B4BL.6, E01B7.2, C06H5.8, clec-223, nhr-247, Y41D4A.6,
Y41D4A.4, hsp-16.1, atm-1, F56C11.3, K12H4.6, dnj-9, rbg-2, T22C1.12, nra-2, lin-53, ubc-7, srsx-6, puf-9, atat-2, gtbp-1, glt-3, K08F4.3, hat-1, M03C11.3, phip-1, cids-2, Y57G11C.1130, fdx-2, hcp-1, M162.15,
zyg-1, sam-4, ddl-1, F59E12.17, col-52, C50B6.3, kle-2, C29E4.12, nrde-2, atad-3, nurf-1, vps-51, lin-35, mai-2, rpt-2, aps-1, mdh-2, F20H11.4, ppm-1.D, Y54F10BM.13, tmed-10, T27A8.7, spe-45, hmg-1.2, spot-1,
B0361.11, F48A11.4, daf-15, his-37, C50F4.6, cyn-3, col-72, tba-1, cox-5B, pqn-51, K11D12.14, Y20F4.4, tomm-20, sym-4, fan-1, rpb-11, W01G7.4, C47G2.4, srpa-68, srh-16, Y1A5A.1, C36E8.6, atp-3, F27C1.2, Y62F5A.12,
ptpn-22, rpl-36A, nuo-1, nbs-1, nssp-45, C09H10.4, Y73F8A.26, prx-19, F39G3.3, zfp-3, rpl-10a, Y71F9AL.9, dpy-23, rps-15, F36A2.9, pdhk-2, pqn-41, B0524.6, lep-2, ima-2, tag-340, nhl-2, Y67H2A.2, ZK1248.17, H41C03.3,
lem-3, K07A1.17, clc-23, fld-1, dnj-29, ndua-2, spe-48, pph-4.2, spgt-1, D2005.4, D2005.3, mcm-3AP, brc-1, mrpl-40, attf-3, F54C4.4, Y61B8B.3, acs-19, T10B5.3, sld-2, larp-5, Y105C5A.1272, Y105C5A.1268, rps-24, T26A8.4,
pdtf-1, T04D3.8, picc-1, luc-7L3, sftb-6, C50D2.10, zen-4, dot-1.1, ppm-2, ego-2, Y53H1C.3, Y65B4A.8, seip-1, clu-1, prp-40, M70.1, npp-8, Y54G11A.2, nbet-1, Y59E9AL.36, rab-19, Y62E10A.23, Y62E10A.20, test-1, rpl-11.2,
kin-19, D1069.3, rcat-1, C18B12.4, exc-14, thoc-7, zwl-1, C55A6.10, C55A6.1, epc-1, Y111B2A.12, gcn-1, tmem-107, rps-26, mcm-4, Y39G10AR.32, ZC262.4, spin-4, rsp-3, hrpu-2, ZC204.13, H14E04.2, mrpl-47, npp-19, elb-1,
Y41C4A.9, Y41C4A.11, pcbd-1, hrde-4, Y32H12A.8, W03A5.2, dnj-13, F54D5.9, drap-1, nmat-2, rec-1, pif-1, F37F2.2, oxy-5, dhhc-11, pqn-59, F48E8.8, sna-2, T13F2.6, mek-5, C37A2.8, C34C12.8, pafo-1, Y17G7B.18, sop-3,
rpb-6, dohh-1, B0546.4, rab-7, mex-1, W03C9.5, cbp-1, patr-1, dna-2, rpn-3, hsp-110, rab-5, fust-1, pdi-6, pygl-1, citk-1, usp-48, F30A10.9, smu-1, fcd-2, gsox-1, ins-39, Y55F3BR.1, bet-2, nduf-11,
misc-1, B0432.10, ruvb-1, rps-3A, ifet-1, rfl-1, col-8, F53F8.6, F53F8.5, Y77E11A.12, srx-93, C55A6.7, egg-1, micu-1, F53H1.4, ddx-46, vha-3, vha-11, Y38F2AL.12, isp-1, islo-1, ttc-37, fbxb-58, F40F8.11, ZK829.7,
skpt-1, nmy-2, unc-45, Y53F4A.2, ccar-1, fipp-1, gmpr-1, rgs-8.2, sas-4, F10E9.11, F10E9.10, cdk-7, R05H5.3, npp-12, T23H2.3, ahcy-1, F54D10.5, asp-19, npp-22, zip-4, nol-58, nstp-10, his-35, ehbp-1, vps-25,
ash-2, nosr-1, phf-14, csn-1, eif-2Bgamma, slrp-1, epn-1, rfc-1, pmp-3, par-3, hsp-3, C15H9.5, F58D5.5, F33H12.1, ZK973.11, ZK973.1, isw-1, dpy-26, Y46E12BL.2, let-858, wago-4, F58G1.2, xrn-2, tim-1, Y75B8A.23,
sup-35, Y48A6C.4, spat-2, Y53G8AM.8, tmem-208, ran-4, catp-6, ilkp-1, ubh-4, algn-6, Y66D12A.10, T07A9.14, ccdc-47, mtr-4, npp-14, mcm-7, hpo-18, figl-1, cel-1, oef-1, cdd-2, swsn-7, sre-40, pod-2, cup-14,
W09B6.4, T04B8.1, W04C9.6, W04C9.2, rbr-2, imp-2, enpl-1, mdt-26, ift-43, fut-3, klp-13, R03D7.2, Y39G8B.2, B0205.1, rsp-6, C33H5.13, chaf-2, Y71G12B.30, sec-61.A, rps-18, smr-1, T13G4.4, spn-4, spe-39, mak-2,
cyb-2.2, snf-6, mtg-1, Y20F4.8, K11D2.4, ufd-2, pir-2, lgc-26, pfs-2, agl-1, snr-6, lin-36, Y49E10.16, B0348.10, hrpk-1, lig-1, C29A12.1, bmy-1, F09E5.11, haf-3, F57A10.2, Y32G9A.2, gei-4, spcs-2, mrg-1,
rgs-8.1, mdt-8, rpl-4, B0041.8, smc-5, ugt-24, C49A9.6, ndub-8, thum-1, ife-3, natc-1, dnj-22, T22C1.1, sqd-1, Y45G12C.16, C13B7.6, C09E9.1, egg-3, tag-342, gbas-1, ugt-12, T19H12.2, rsp-4, rps-10, ndx-6,
C55A6.11, rom-4, ztf-7, ZK418.5, pph-4.1, Y75B8A.31, mrpl-45, Y119D3B.12, ruvb-2, T26G10.1, T22D1.18, smu-2, nmad-1, hach-1, Y49F6B.8, ubc-9, gmn-1, Y75B8A.18, F29B9.7, F29B9.5, eef-1A.2, pbs-2, eif-6, ceh-39, T26C11.9,
spd-1, Y34D9A.3, snr-2, Y23H5B.3, W08E3.4, div-1, cor-1, mrpl-55, Y94H6A.3, col-2, prcc-1, C39E9.12, Y32B12B.2, Y32B12B.1, K08F9.4, K08F9.1, san-1, ZC328.5, szy-20, C18E9.5, pqn-80, pfd-5, exos-9, hpr-17, F32A11.1,
cct-6, alh-9, gclm-1, mig-38, F40F11.3, vps-28, aagr-3, egg-5, Y49E10.4, T26E3.4, tag-115, F56A8.3, sre-1, pph-5, B0495.9, cebp-1, plg-1, mep-1, hrpr-1, oma-1, C09G9.5, C47E8.11, eef-1B.1, aco-2, pgap-1,
ima-1, dvc-1, F53H1.3, wdr-46, arid-1, ahsa-1, C01G10.7, snpn-1, W04A8.6, Y50D4A.6, phm-2, dbt-1, lin-40, mesp-1, acdh-13, lsy-13, gtsf-1, wrb-1, tmem-39, C37C3.9, C37C3.2, C37C3.18, B0284.3, rps-4, Y43B11AR.3,
sgo-1, rnh-2, nsun-1, rga-3, K09H11.9, cpt-2, C08F8.9, rnf-121, C16C10.4, rrf-3, emb-27, F43G6.16, rpl-6, rsp-2, rsp-1, mdt-19, rnf-1, ints-1, rpl-14, ndua-5, H35B03.2, hsp-4, myrf-1, cct-7, T10B5.4,
ndc-80, kup-1, pold-1, Y53G8AM.2, R06C1.4, prx-1, mgrn-1, vha-12, nefr-1, sep-1, rpt-1, ufbp-1, mrpl-28, sec-24.1, nhr-87, nhr-146, Y38E10A.24, gsp-2, madf-8, gsr-1, Y116F11A.3, trm-2A, evl-14, dcn-1, rpl-18,
pid-5, coh-4, hrpa-1, cacn-1, memb-2, sod-2, sin-3, Y105C5A.10, wve-1, rpl-31, sac-2, vha-1, sqv-3, ostb-1, T21B10.3, vha-8, C17H12.2, rbx-2, ncbp-1, cct-8, Y55F3AR.2, fau-1, rpl-39, C26F1.3, prp-18,
mccc-1, pacl-1, hsp-1, sgt-1, glh-2, btbd-10, C55B7.11, ani-1, snpc-3.4, vps-2, tiar-2, usp-3, rps-6, slr-2, pdr-1, nol-6, mdt-29, cyk-4, Y59A8B.12, Y51H7C.3, syp-4, H27M09.5, hsp-90, C47E8.4, T21E3.2,
syp-5, ric-19, pmlr-1, C32E8.4, mus-101, F37D6.3, let-99, hsb-1, rpl-37.1, sly-1, sip-1, ftt-2, mrck-1, bag-1, tofu-6, Y38E10A.22, knl-1, C02F5.2, C02F5.10, pole-1, unc-33, Y43F8B.2, F19F10.11, C50E3.5, tram-1,
Y39B6A.3, C24F3.2, taf-6.2, Y37E11AL.3, cash-1, lit-1, ppm-1.A, Y54F10BM.9, F25H8.2, trmt-10A, com-1, irld-1, zhp-2, lotr-1, D1081.6, abce-1, Y39E4B.10, spas-1, Y59A8B.24, cox-4, fbxa-215, elo-1, spk-1, rheb-1, B0464.9
